Transcription factor: TAL2 (TAL bHLH transcription factor 2)
Species: Homo sapiens
Database: ChEA3 tissue library, lung
Content: genes co-expressed with the factor in samples of this tissue

Co-expressed genes (300):
PAGE5, RP11-167P23.4, IGHVIII-38-1, GTF2IP6, AF186192.5, RP11-21I4.3, RP11-754I20.1, COX7B2, FOXR2, CTBP2P1, BAGE5, ANKRD30BP3, CU104787.1, ZNF733P, OR8A1, NXF2, PCDHA2, MAEL, PCDHA3, HOMER2P1, OR8Q1P, RP11-344E13.1, RNF17, FMR1NB, FOXRED2,
RP11-1E11.1, MOCS1P1, DUSP5P1, CSH2, CNN2P2, RP11-589M2.1, SLC25A15P4, GAGE13, MEIOB, AACSP1, DHRS2, PCDHB6, HTR2C, MAGEA8, RP11-715L17.1, SHBG, AC018696.1, AC090945.1, RP11-263F14.3, RP11-88I21.1, PANX3, DSCR8, RAC1P9, EIF4A1P12, TCAM1P,
PCDHB15, RP11-341D18.5, IGHVII-43-1D, GTF2IP8, IGHVII-46-1, RPL7A, MAGEA12, CCNB3, IGHV7-40, HNRNPDLP4, GGT4P, GOLGA6L16P, SREBF1, AC027612.4, CRABP2, RPL12, CSAG1, PPFIA3, PCDHA1, XPO7, PGAM1P7, MAGEA2, ADGRA3, SMC1B, RTP2,
UBQLN4, LLNLF-191C12.1, IGHVIII-44, OR56A1, GBA3, SYCE1, TACC3, ZNF734P, RP11-78F17.3, CCAR2, RP11-20I20.1, GOLGA6L11P, MBTPS1, AC009237.11, RAC3, OR56A3, ABCA2, NXF2B, MAGEA3, NKX3-2, PTPA, VN2R19P, RP11-676B18.2, OR6L1P, ASPNAT,
EFNB3, DHX15, RNF212, GANAB, AC008265.2, AC126544.4, VN1R85P, CKB, TUFMP1, FTCD, AC007325.4, SNX18P23, IFITM10, CNTNAP4, PRMT5, ATP8B3, NUP188, RP11-72M10.4, PCDHA7, SNX18P24, SUPT16H, HDGF, MTCO2P32, PYCR1, PHF19,
DHX40, NELFB, MAP7D2, SPMIP9, IGHVIII-47-1, C8orf33, RP13-685P2.7, OR2AF1P, GRIN1, CSAG2, ARL14EPL, PAICS, RNASEH1P1, RCC2, USP24P1, ACTG1, AL662852.1, AL929561.1, BX248413.1, CR388407.1, CR547123.1, CR933783.1, GOLM1, PABPN1, UBE2O,
RP11-1281K21.3, AC009237.2, CTD-3030D20.1, MTA1, ENTR1, RASGEF1C, APEX1, PFN2, WDR5, SYT1, GGT8P, PCDHGA2, HPDL, C1QTNF9B, GCGR, MAGEA6, TPT1P13, GAGE1, PCDHGA11, CBX2, PRKCA, DCAF7, TBC1D3C, FASN, PKM,
LETM1P2, PCDHB17P, TSSK5P, OR51B4, OR2B4P, MTSS2, MAGEA2B, MAN1B1, FBXO36P1, SSRP1, OR2H1, AB019438.66, TMEM129, ATP5ME, MT-CO3, RAD23B, STRN4, PODXL2, FBXO41, RAI1, RP11-141C7.3, PSMD5, RP11-295K3.1, PHF2P2, DSCR4,
IGHVII-44-2, RPL30, RP11-271K11.1, NOB1, CPSF1, LY6K, CENPU, FGFRL1, RP11-328P23.2, CYP2C60P, DIPK1B, NPBWR1, AC006115.6, SF3B2, RP13-254B10.1, CPE, MED22, RP11-19P22.10, AC109829.1, SLC16A3, PFKM, RP11-341D18.2, RECQL4, AADAT, RP11-12A20.13,
CBS, RP11-576N17.4, PWWP3B, ZNF300, USP9YP5, CCT3, CSAG4, SAPCD2, GTF3C4, ZNF29P, EEF1G, INF2, AC096553.5, REPIN1, MRFAP1, CDY2B, PCGF3, BMP1, NSMF, AC018717.2, RPS7, LOC102724560, RPL30P6, DDOST, CHCHD3P1,
EIF3H, RP11-216L13.21, CYB5AP4, UBE2Q1, IMPDH2, URM1, RBM22P13, NIPSNAP1, WDR45B, RARG, DYNC2I2, LTAP1, GPR107, MCM4, ADAM15, DVL1, HNRNPD, MTNAP1, RP11-137D19.1, HNRNPMP2, CAMSAP1, AADACL4, AC024937.6, AF277315.19, CSNK1D,
MKRN3, TEX13A, NSD2, RP11-101B14.4, PIGPP3, ZNF512B, PPP2R1A, VN1R71P, CTBP1, HMGB3P16, TEKTL1, CHD4, RP11-361M10.4, DHX33, OR7E35P, SCRIB, MARCKSL1, SLBP, PYGO2, RP11-66N11.6, SPINDOC, RNF6P1, RP11-167P23.2, POLE3, COG4
